microRNA family: miR-140-3p.2
Species: Homo sapiens
Database: TargetScan Human 7.2
Method: predicted from conserved seed matches in 3' UTRs; 8mer sites are usually the strongest, then 7mer-m8 and 7mer-A1

Predicted targets whose best site is 7mer-a1 (95):
- AFF4 (ALF transcription elongation factor 4)
- ARID1B (AT-rich interaction domain 1B)
- B3GALNT2 (beta-1,3-N-acetylgalactosaminyltransferase 2)
- BAK1 (BCL2 antagonist/killer 1)
- BCL9L (BCL9 like)
- CABLES2 (Cdk5 and Abl enzyme substrate 2)
- CCAR2 (cell cycle and apoptosis regulator 2)
- CCDC85C (coiled-coil domain containing 85C)
- CHD7 (chromodomain helicase DNA binding protein 7)
- CHIC1 (cysteine rich hydrophobic domain 1)
- CISD1 (CDGSH iron sulfur domain 1)
- CREB1 (cAMP responsive element binding protein 1)
- CTBP1 (C-terminal binding protein 1)
- CYTH3 (cytohesin 3)
- DGKE (diacylglycerol kinase epsilon)
- DGKG (diacylglycerol kinase gamma)
- EGLN3 (egl-9 family hypoxia inducible factor 3)
- ELAVL2 (ELAV like RNA binding protein 2)
- ELOA (elongin A)
- EN2 (engrailed homeobox 2)
- FANCA (FA complementation group A)
- FGF12 (fibroblast growth factor 12)
- GAB1 (GRB2 associated binding protein 1)
- GAD2 (glutamate decarboxylase 2)
- HIPK3 (homeodomain interacting protein kinase 3)
- HMBOX1 (homeobox containing 1)
- HMGXB4 (HMG-box containing 4)
- HNRNPA1 (heterogeneous nuclear ribonucleoprotein A1)
- HNRNPA3 (heterogeneous nuclear ribonucleoprotein A3)
- HOXA10-HOXA9 (HOXA10-HOXA9 readthrough)
- HOXA9 (homeobox A9)
- HPCAL1 (hippocalcin like 1)
- HS3ST5 (heparan sulfate-glucosamine 3-sulfotransferase 5)
- KAT7 (lysine acetyltransferase 7)
- KHDRBS3 (KH RNA binding domain containing, signal transduction associated 3)
- KIF2A (kinesin family member 2A)
- KLF5 (KLF transcription factor 5)
- KPNA4 (karyopherin subunit alpha 4)
- LARP1 (La ribonucleoprotein 1, translational regulator)
- LATS2 (large tumor suppressor kinase 2)
- LPP (LIM domain containing preferred translocation partner in lipoma)
- MAPRE3 (microtubule associated protein RP/EB family member 3)
- MED12L (mediator complex subunit 12L)
- MMP16 (matrix metallopeptidase 16)
- MYB (MYB proto-oncogene, transcription factor)
- NAA50 (N-alpha-acetyltransferase 50, NatE catalytic subunit)
- NDC1 (NDC1 transmembrane nucleoporin)
- NEXMIF (neurite extension and migration factor)
- NFAT5 (nuclear factor of activated T cells 5)
- NKAIN2 (sodium/potassium transporting ATPase interacting 2)
- NNAT (neuronatin)
- NREP (neuronal regeneration related protein)
- OGFRL1 (opioid growth factor receptor like 1)
- PCDH10 (protocadherin 10)
- PCDH7 (protocadherin 7)
- PHF12 (PHD finger protein 12)
- PIAS2 (protein inhibitor of activated STAT 2)
- PKD2 (polycystin 2, transient receptor potential cation channel)
- PPP1CB (protein phosphatase 1 catalytic subunit beta)
- PRKG1 (protein kinase cGMP-dependent 1)
- PTPN3 (protein tyrosine phosphatase non-receptor type 3)
- PXYLP1 (2-phosphoxylose phosphatase 1)
- RAB21 (RAB21, member RAS oncogene family)
- RASA2 (RAS p21 protein activator 2)
- RBMS1 (RNA binding motif single stranded interacting protein 1)
- RC3H1 (ring finger and CCCH-type domains 1)
- RFX1 (regulatory factor X1)
- RIOX2 (ribosomal oxygenase 2)
- RNF152 (ring finger protein 152)
- RTN3 (reticulon 3)
- SIK2 (salt inducible kinase 2)
- SLC25A36 (solute carrier family 25 member 36)
- SOX4 (SRY-box transcription factor 4)
- SP3 (Sp3 transcription factor)
- SREK1 (splicing regulatory glutamic acid and lysine rich protein 1)
- SRGAP1 (SLIT-ROBO Rho GTPase activating protein 1)
- SSR2 (signal sequence receptor subunit 2)
- TAFA1 (TAFA chemokine like family member 1)
- TGFA (transforming growth factor alpha)
- TIFAB (TIFA inhibitor)
- TLE4 (TLE family member 4, transcriptional corepressor)
- TMEFF2 (transmembrane protein with EGF like and two follistatin like domains 2)
- TRPM7 (transient receptor potential cation channel subfamily M member 7)
- TSPAN3 (tetraspanin 3)
- TTN (titin)
- TXLNG (taxilin gamma)
- UBQLN2 (ubiquilin 2)
- VTI1A (vesicle transport through interaction with t-SNAREs 1A)
- XPR1 (xenotropic and polytropic retrovirus receptor 1)
- ZBTB18 (zinc finger and BTB domain containing 18)
- ZC3H7B (zinc finger CCCH-type containing 7B)
- ZFAND5 (zinc finger AN1-type containing 5)
- ZNF146 (zinc finger protein 146)
- ZNF226 (zinc finger protein 226)
- ZNF644 (zinc finger protein 644)

Predicted targets whose best site is 7mer-m8 (292):
CELF2, BDNF, CPEB1, RUNX1T1, EPHA4, CPE, ZNF777, UBE2Q1, MED13, SPPL3, HMGN3, ARMC5, UBP1, PAG1, GDPD5, CELSR3, TET3, SMUG1, HSPG2, TTYH3, PCDH17, INO80, PI4KB, AQP10, APOLD1,
SKIL, GLG1, LUZP1, NXN, GPCPD1, EPOR, BRWD3, SOCS4, ATP2B2, RNF44, CDC5L, DTX4, AGO2, UBN2, NKAP, PAK2, IFRD1, BCL9, GAB2, DDX52, NUCLEOLIN, MRFAP1, MAP2K6, SOBP, MAPK1,
SLC5A1, BTG1, MYLK4, MAP1LC3A, TPRG1, MSH6, RTL3, PARP2, PAPSS2, FBXO44, RAB8B, MTSS1, IRGQ, PLXNC1, SIRPA, TET2, WEE1, GPR158, RUSC1, ONECUT2, GRM2, KPNA1, DRP2, NR1I2, TAF2,
HIF1AN, FCRLB, FBXL20, NR2F2, WDFY2, SRSF10, FOXG1, TGIF2, SLC30A3, PRSS42P, TBC1D25, KRT2, UFC1, NRG3, ZFPM2, AGO4, DAZAP2, ATXN7L3, ANK2, TENM1, USP1, MAFG, KLF4, POMGNT1, LYG2,
GMFB, ZNF207, NUP188, HGF, TMEM178B, SPRY4, AEN, PYGO1, ADCY9, DAAM1, KIF5A, DELE1, TNKS, SCHIP1, ATG4B, HLF, MSI2, OTULIN, IP6K1, RPL11, GPN2, OLA1, ARHGAP35, P2RY2, VSX2,
SP4, LDLRAD4, ZC3H4, NOMO3, CD274, TRIM39, E2F7, UNKL, PTEN, PIP4K2B, AHDC1, TRIM71, ZNF24, ZBTB20, RHOA, MKRN2OS, NSL1, SLC6A9, TAF1D, CACUL1, KDM5A, ARID2, SLTM, RAP1B, APLP2,
DOCK9, DDN, PAFAH1B2, ERLIN2, FAM199X, KCMF1, OTUD7B, ITK, SNAP25, MCTS1, MECP2, IKZF3, TTC39C, SRPX2, CAPZB, SYN1, PACSIN1, DACH1, HR, KIF1C, BAHD1, WNT9A, SAR1A, FHL5, PDE3A,
UBR1, MPZL1, HOXB5, HBP1, PURA, RELCH, RNF7, ADGRL2, ATP2A2, ANGEL1, AHRR, USP9X, TADA3, IL21R, CELF1, ALX1, PCGF5, CXADR, NOMO1, CMTR1, DYNLL2, DAND5, MOSMO, FAF2, NFATC4,
BAG1, PITPNM3, MELK, FBXW7, SLC35B2, SMIM13, G6PC2, MIER3, SMCR8, USP31, HS6ST2, TENT4A, AP2A2, SLC35F1, METAP2, AL935212.1, ALDH1A3, PROX1, RELT, WDR91, UBE2H, RFT1, PGBD5, SCN1A, CALU,
GLUL, NUP153, OTX2, CASD1, IQCJ-SCHIP1, MLLT3, BCL2, PTCHD1, INO80D, USP34, HDAC4, MMRN2, GPR12, MAGIX, UCK2, DCUN1D1, ANKRD52, FOXP1, KANSL1, SATB2, POFUT4, ABHD15, SUZ12, ATP1B1, SLC7A1,
BACE1, KHDRBS2, GABRB2, PPIL1, ARL4C, FXYD6, AHCYL2, TNFRSF8, EIF5A2, SMARCC1, ROBO2, KPNB1, RAB2A, SCN3A, SLAIN2, JAG1, HNRNPUL2, CDC7, USP49, RAB30, TMSB15B, LHFPL2, HIC1, SON, RAB27B,
ADAM17, ATXN7L3B, B4GAT1, SOX12, HDC, FBXO21, TOGARAM1, YWHAG, LINC02898, MSH3, DDX11, DDX5, DENND6A, PTPN1, KCNB1, CAPRIN1, GAN

Predicted targets whose best site is 8mer (109):
- ABHD2 (abhydrolase domain containing 2, acylglycerol lipase)
- ACER2 (alkaline ceramidase 2)
- ACVR2B (activin A receptor type 2B)
- ADAM10 (ADAM metallopeptidase domain 10)
- ARIH1 (ariadne RBR E3 ubiquitin protein ligase 1)
- ATF7IP (activating transcription factor 7 interacting protein)
- ATL2 (atlastin GTPase 2)
- B3GALNT1 (beta-1,3-N-acetylgalactosaminyltransferase 1 (Globoside blood group))
- BSN (bassoon presynaptic cytomatrix protein)
- CAND1 (cullin associated and neddylation dissociated 1)
- CBL (Cbl proto-oncogene)
- CCDC179 (coiled-coil domain containing 179)
- CCNT2 (cyclin T2)
- CDC42EP3 (CDC42 effector protein 3)
- CDH18 (cadherin 18)
- CDK6 (cyclin dependent kinase 6)
- CENPC (centromere protein C)
- CHIC2 (cysteine rich hydrophobic domain 2)
- CHL1 (cell adhesion molecule L1 like)
- CNEP1R1 (CTD nuclear envelope phosphatase 1 regulatory subunit 1)
- DCUN1D3 (defective in cullin neddylation 1 domain containing 3)
- DENND11 (DENN domain containing 11)
- DNM1 (dynamin 1)
- FAIM (Fas apoptotic inhibitory molecule)
- FBXO33 (F-box protein 33)
- FGF9 (fibroblast growth factor 9)
- FRRS1 (ferric chelate reductase 1)
- GOPC (golgi associated PDZ and coiled-coil motif containing)
- GRHL2 (grainyhead like transcription factor 2)
- GSG1L (GSG1 like)
- HPCAL4 (hippocalcin like 4)
- HS2ST1 (heparan sulfate 2-O-sulfotransferase 1)
- KCNK17 (potassium two pore domain channel subfamily K member 17)
- KCTD6 (potassium channel tetramerization domain containing 6)
- KIAA0232 (KIAA0232)
- KMT5B (lysine methyltransferase 5B)
- LRRC4C (leucine rich repeat containing 4C)
- LSM11 (LSM11, U7 small nuclear RNA associated)
- MARCHF6 (membrane associated ring-CH-type finger 6)
- MARCKS (myristoylated alanine rich protein kinase C substrate)
- MEIS2 (Meis homeobox 2)
- MEMO1 (mediator of cell motility 1)
- MOCS2 (molybdenum cofactor synthesis 2)
- MVB12B (multivesicular body subunit 12B)
- NCAN (neurocan)
- NDST1 (N-deacetylase and N-sulfotransferase 1)
- NECTIN3 (nectin cell adhesion molecule 3)
- NFYA (nuclear transcription factor Y subunit alpha)
- NKRF (NFKB repressing factor)
- NOVA1 (NOVA alternative splicing regulator 1)
- NRIP1 (nuclear receptor interacting protein 1)
- NSF (N-ethylmaleimide sensitive factor, vesicle fusing ATPase)
- ORC6 (origin recognition complex subunit 6)
- PCDH11Y (protocadherin 11 Y-linked)
- PCDH8 (protocadherin 8)
- PEAK1 (pseudopodium enriched atypical kinase 1)
- PIK3CA (phosphatidylinositol-4,5-bisphosphate 3-kinase catalytic subunit alpha)
- PLEKHG3 (pleckstrin homology and RhoGEF domain containing G3)
- PLPP3 (phospholipid phosphatase 3)
- PPM1A (protein phosphatase, Mg2+/Mn2+ dependent 1A)
- PRCP (prolylcarboxypeptidase)
- PTCH1 (patched 1)
- RARB (retinoic acid receptor beta)
- RASGEF1B (RasGEF domain family member 1B)
- RASSF6 (Ras association domain family member 6)
- RBFOX2 (RNA binding fox-1 homolog 2)
- REEP5 (receptor accessory protein 5)
- REL (REL proto-oncogene, NF-kB subunit)
- RFX7 (regulatory factor X7)
- RNF115 (ring finger protein 115)
- RP11-650K20.3
- RPS6KA3 (ribosomal protein S6 kinase A3)
- RRAGC (Ras related GTP binding C)
- RRAS2 (RAS related 2)
- SAMD8 (sterile alpha motif domain containing 8)
- SDC4 (syndecan 4)
- SGIP1 (SH3GL interacting endocytic adaptor 1)
- SIRT1 (sirtuin 1)
- SLC10A4 (solute carrier family 10 member 4)
- SLC5A3 (solute carrier family 5 member 3)
- SMARCA2 (SWI/SNF related BAF chromatin remodeling complex subunit ATPase 2)
- SMARCC2 (SWI/SNF related BAF chromatin remodeling complex subunit C2)
- SOS1 (SOS Ras/Rac guanine nucleotide exchange factor 1)
- SPRED2 (sprouty related EVH1 domain containing 2)
- SRGAP3 (SLIT-ROBO Rho GTPase activating protein 3)
- SSR3 (signal sequence receptor subunit 3)
- STAG2 (STAG2 cohesin complex component)
- SYNC (syncoilin, intermediate filament protein)
- TAB2 (TGF-beta activated kinase 1 (MAP3K7) binding protein 2)
- TLL2 (tolloid like 2)
- TNIK (TRAF2 and NCK interacting kinase)
- TRIM33 (tripartite motif containing 33)
- TRPS1 (transcriptional repressor GATA binding 1)
- TSTD2 (thiosulfate sulfurtransferase like domain containing 2)
- TTC1 (tetratricopeptide repeat domain 1)
- TYRO3 (TYRO3 protein tyrosine kinase)
- UBAP2L (ubiquitin associated protein 2 like)
- UBXN10 (UBX domain protein 10)
- VANGL2 (VANGL planar cell polarity protein 2)
- VAPA (VAMP associated protein A)
- VCPIP1 (valosin containing protein interacting protein 1)
- VGLL2 (vestigial like family member 2)
- VKORC1L1 (vitamin K epoxide reductase complex subunit 1L1)
- WDFY1 (WD repeat and FYVE domain containing 1)
- YWHAZ (tyrosine 3-monooxygenase/tryptophan 5-monooxygenase activation protein zeta)
- ZBTB35 (zinc finger and BTB domain containing 35)
- ZBTB38 (zinc finger and BTB domain containing 38)
- ZC3H6 (zinc finger CCCH-type containing 6)
- ZMYM4 (zinc finger MYM-type containing 4)
